GO term: transcription factor TFIIH core complex
Species: Xenopus tropicalis
Database: Gene Ontology annotations
Description: The 7 subunit core of TFIIH that is a part of either the general transcription factor holo-TFIIH or the nucleotide-excision repair factor 3 complex. In S. cerevisiae/humans the complex is composed of: Ssl2/XPB, Tfb1/p62, Tfb2/p52, Ssl1/p44, Tfb4/p34, Tfb5/p8 and Rad3/XPD.
Identifier: GO:0000439
Synonyms: core TFIIH complex; SSL2-core TFIIH complex
Parent terms: is a RNA polymerase II transcription regulator complex
Aspect: cellular component
Evidence codes: IBA biological aspect of ancestor; IEA electronic annotation

Genes annotated directly (5):
- gtf2h1 (general transcription factor IIH subunit 1): part of, IEA; IBA
- gtf2h2 (general transcription factor IIH subunit 2): part of, IEA
- gtf2h3 (general transcription factor IIH subunit 3): part of, IEA
- gtf2h4 (general transcription factor IIH subunit 4): part of, IEA; IBA
- gtf2h5 (general transcription factor IIH subunit 5): part of, IEA; IBA
